# Prieto X-linked mental retardation syndrome

Organism: Homo sapiens
Source: DisGeNET, all sources
Class: Disease or Syndrome

Score below 0.1, mostly text-mined (16):
- SOX9 (SRY-box transcription factor 9)
- PAX2 (paired box 2)
- BMP2 (bone morphogenetic protein 2)
- BMPR1B (bone morphogenetic protein receptor type 1B)
- DLX5 (distal-less homeobox 5)
- DLX6 (distal-less homeobox 6)
- FBN2 (fibrillin 2)
- GRM4 (glutamate metabotropic receptor 4)
- IRF6 (interferon regulatory factor 6)
- KCNJ2 (potassium inwardly rectifying channel subfamily J member 2)
- KCNJ16 (potassium inwardly rectifying channel subfamily J member 16)
- WNK3 (WNK lysine deficient protein kinase 3)
- WNT1 (Wnt family member 1)
- MED13L (mediator complex subunit 13L)
- PHAX (phosphorylated adaptor for RNA export)
- KIF15 (kinesin family member 15)

UMLS: C1839730
